HP_APLASIA_HYPOPLASIA_OF_THE_NIPPLES
Homo sapiens, MSigDB 2026.2.Hs, Human Phenotype Ontology

Aplasia/Hypoplasia of the nipples

Exact source: HP:0006709

Members (67):
- ALG9 (ALG9 alpha-1,2-mannosyltransferase)
- ANTXR1 (ANTXR cell adhesion molecule 1)
- BRAF (B-Raf proto-oncogene, serine/threonine kinase)
- BRD4 (bromodomain containing 4)
- CCDC22 (CCC complex scaffolding subunit CCDC22)
- CCDC47 (coiled-coil domain containing 47)
- CDH11 (cadherin 11)
- CHRNG (cholinergic receptor nicotinic gamma subunit)
- CPLX1 (complexin 1)
- CTBP1 (C-terminal binding protein 1)
- DLK1 (delta like non-canonical Notch ligand 1)
- DPYSL5 (dihydropyrimidinase like 5)
- EDA (ectodysplasin A)
- EDARADD (EDAR associated via death domain)
- EFNB1 (ephrin B1)
- FAT4 (FAT atypical cadherin 4)
- FIG4 (FIG4 phosphoinositide 5-phosphatase)
- GNE (glucosamine (UDP-N-acetyl)-2-epimerase/N-acetylmannosamine kinase)
- HDAC8 (histone deacetylase 8)
- IKBKG (inhibitor of nuclear factor kappa B kinase regulatory subunit gamma)
- IKZF2 (IKAROS family zinc finger 2)
- KCTD1 (potassium channel tetramerization domain containing 1)
- KDM6A (lysine demethylase 6A)
- KDM6B (lysine demethylase 6B)
- KIF15 (kinesin family member 15)
- KMT2D (lysine methyltransferase 2D)
- KRAS (KRas proto-oncogene, GTPase)
- KRT10 (keratin 10)
- LEF1 (lymphoid enhancer binding factor 1)
- LETM1 (leucine zipper and EF-hand containing transmembrane protein 1)
- MAP2K1 (mitogen-activated protein kinase kinase 1)
- MAP2K2 (mitogen-activated protein kinase kinase 2)
- MAU2 (MAU2 sister chromatid cohesion factor)
- MEG3 (maternally expressed 3)
- MEGF8 (multiple EGF like domains 8)
- MGAT2 (alpha-1,6-mannosyl-glycoprotein 2-beta-N-acetylglucosaminyltransferase)
- NELFA (negative elongation factor complex member A)
- NIPBL (NIPBL cohesin loading factor)
- NKX2-5 (NK2 homeobox 5)
- NSD1 (nuclear receptor binding SET domain protein 1)
- NSD2 (nuclear receptor binding SET domain protein 2)
- PEX2 (peroxisomal biogenesis factor 2)
- PIGG (phosphatidylinositol glycan anchor biosynthesis class G (EMM blood group))
- PIGL (phosphatidylinositol glycan anchor biosynthesis class L)
- PIGN (phosphatidylinositol glycan anchor biosynthesis class N)
- PORCN (porcupine O-acyltransferase)
- PTPRF (protein tyrosine phosphatase receptor type F)
- RAD21 (RAD21 cohesin complex component)
- RSPO2 (R-spondin 2)
- RTL1 (retrotransposon Gag like 1)
- SETBP1 (SET binding protein 1)
- SLC25A24 (solute carrier family 25 member 24)
- SMC1A (structural maintenance of chromosomes 1A)
- SMC3 (structural maintenance of chromosomes 3)
- TBX3 (T-box transcription factor 3)
- TBX4 (T-box transcription factor 4)
- TOP2B (DNA topoisomerase II beta)
- TP63 (tumor protein p63)
- TUBB (tubulin beta class I)
- TWIST2 (twist family bHLH transcription factor 2)
- UBR1 (ubiquitin protein ligase E3 component n-recognin 1)
- USP9X (ubiquitin specific peptidase 9 X-linked)
- VAC14 (VAC14 component of PIKFYVE complex)
- VPS35L (VPS35 endosomal protein sorting factor like)
- WASHC5 (WASH complex subunit 5)
- WNT3 (Wnt family member 3)
- WNT7A (Wnt family member 7A)
